# Naive T(Th0) cell, Skin, Cutaneous Squamous Cell Carcinoma

Organism: Homo sapiens
Source: CellMarker 2.0
Tissue: Skin
Condition: Cutaneous Squamous Cell Carcinoma

Marker genes (4):
- LEF1 (lymphoid enhancer binding factor 1): experiment (PMID 32550269)
- TCF7 (transcription factor 7): experiment (PMID 32550269)
- IL7R (interleukin 7 receptor): experiment (PMID 32550269)
- CCR7 (C-C motif chemokine receptor 7): experiment (PMID 32550269)

Cell Ontology: CL:0000898
Papers: Decreased cytotoxic T cells and TCR clonality in organ transplant recipients with squamous cell carcinoma. NPJ precision oncology 2020 (PMID 32550269)
